Organism: Arabidopsis thaliana
Source: Gene Ontology annotations
Aspect: biological process
Evidence codes: IEP expression pattern

Genes annotated directly (2):
- PLDP2 (phospholipase D P2): involved in, IEP PMID:41388710
- ETO1 (tetratricopeptide repeat (TPR)-containing protein): involved in, IEP PMID:38497551

Further genes annotated to more specific terms (16):
- ADK1
- AGB1 (GTP binding protein beta 1)
- AT1G76640 (Calcium-binding EF-hand family protein)
- AT3G44870 (S-adenosyl-L-methionine-dependent methyltransferases superfamily protein)
- CNGC19 (cyclic nucleotide gated channel 19)
- COI1 (RNI-like superfamily protein)
- EIN2 (NRAMP metal ion transporter family protein)
- LecRK-I.9 (Concanavalin A-like lectin protein kinase family protein)
- MYC2 (Basic helix-loop-helix (bHLH) DNA-binding family protein)
- MYC3 (Basic helix-loop-helix (bHLH) DNA-binding family protein)
- MYC4 (Basic helix-loop-helix (bHLH) DNA-binding family protein)
- NPR1 (regulatory protein (NPR1))
- RHD2 (NADPH/respiratory burst oxidase protein D)
- SR1
- TAT3 (tyrosine aminotransferase 3)
- WRKY46 (WRKY DNA-binding protein 46)

GO term: response to organophosphorus
Any process that results in a change in state or activity of a cell or an organism (in terms of movement, secretion, enzyme production, gene expression, etc.) as a result of an organophosphorus stimulus. Organophosphorus is a compound containing phosphorus bound to an organic molecule; several organophosphorus compounds are used as insecticides, and they are highly toxic cholinesterase inhibitors.
Identifier: GO:0046683
Parent terms: is a response to chemical
Child terms with annotated genes: response to ATP (15); response to trehalose-6-phosphate (1)
